# Elevated expression in choroid plexus (brain region)

Organism: Homo sapiens
Source: Human Protein Atlas

Genes (371):
- AADACL4: (region enriched, 1.5 nTPM)
- ABCA4 (ATP binding cassette subfamily A member 4): (region enriched, 313.0 nTPM)
- ABCC5 (ATP binding cassette subfamily C member 5): (region enriched, 323.0 nTPM)
- AC007325.2: (region enriched, 350.0 nTPM)
- ACAT1: (region enriched, 124.0 nTPM)
- ACOX2: (region enriched, 30.9 nTPM)
- ACR: (region enriched, 5.0 nTPM)
- ADH1B: (region enhanced, 24.6 nTPM)
- ADTRP: (region enriched, 79.3 nTPM)
- AHCYL2: (region enriched, 1038.1 nTPM)
- AIM2: (region enriched, 19.3 nTPM)
- AKAP14: (region enriched, 34.4 nTPM)
- AKR1C8: (region enriched, 6.4 nTPM)
- AKR7A3: (region enriched, 35.4 nTPM)
- ALDH3A1: (region enriched, 35.4 nTPM)
- ALLC: (region enriched, 2.1 nTPM)
- AMMECR1 (AMMECR nuclear protein 1): (region enriched, 16.9 nTPM)
- ANXA4: (region enriched, 85.6 nTPM)
- AREG: (region enhanced, 3.2 nTPM)
- ARMC3 (armadillo repeat containing 3): (region enhanced, 70.6 nTPM)
- ATP13A5: (region enriched, 81.5 nTPM)
- ATP2B3: (region enhanced, 503.4 nTPM)
- ATP4B: (region enriched, 7.9 nTPM)
- ATP6V0A4: (region enriched, 7.0 nTPM)
- BANF2: (region enhanced, 2.0 nTPM)
- BATF3: (region enhanced, 16.9 nTPM)
- BEST4: (region enriched, 37.1 nTPM)
- BMP4: (region enriched, 65.3 nTPM)
- BPIFB4 (BPI fold containing family B member 4): (region enhanced, 1.4 nTPM)
- BTC: (region enhanced, 8.0 nTPM)
- BTG4: (region enriched, 10.5 nTPM)
- BUB1B: (region enriched, 17.0 nTPM)
- C11orf16: (region enhanced, 13.7 nTPM)
- C12orf56: (region enhanced, 15.1 nTPM)
- C14orf180: (region enriched, 29.2 nTPM)
- C14orf39: (group enriched, 1.9 nTPM)
- C1orf141: (region enhanced, 5.1 nTPM)
- C5orf46: (group enriched, 1.6 nTPM)
- C6orf118 (chromosome 6 open reading frame 118): (region enhanced, 62.0 nTPM)
- C7: (region enhanced, 33.5 nTPM)
- CA12 (carbonic anhydrase 12): (group enriched, 274.0 nTPM)
- CA2: (region enriched, 825.1 nTPM)
- CALHM4: (region enriched, 2.3 nTPM)
- CALML4: (region enriched, 13.7 nTPM)
- CAPSL: (region enhanced, 52.0 nTPM)
- CCDC60: (region enriched, 50.2 nTPM)
- CCL14: (region enriched, 5.3 nTPM)
- CCL26: (region enriched, 18.4 nTPM)
- CCNO: (region enriched, 25.7 nTPM)
- CDC42BPG: (group enriched, 11.9 nTPM)
- CDCA7: (region enriched, 12.2 nTPM)
- CDCP1: (region enhanced, 26.9 nTPM)
- CDH1: (region enriched, 43.1 nTPM)
- CDH3: (region enriched, 100.6 nTPM)
- CDHR3: (region enhanced, 100.8 nTPM)
- CDKN2A: (region enriched, 57.4 nTPM)
- CDO1 (cysteine dioxygenase type 1): (region enriched, 200.4 nTPM)
- CEL: (region enriched, 24.7 nTPM)
- CFAP107: (region enhanced, 39.7 nTPM)
- CFAP157: (region enhanced, 76.0 nTPM)
- CFAP161: (region enriched, 80.5 nTPM)
- CFAP276: (region enriched, 27.7 nTPM)
- CFAP43: (region enhanced, 166.8 nTPM)
- CFAP57: (region enhanced, 23.2 nTPM)
- CFAP69: (region enhanced, 41.9 nTPM)
- CFAP95: (region enhanced, 13.8 nTPM)
- CFAP96: (region enhanced, 48.2 nTPM)
- CFH: (region enhanced, 43.6 nTPM)
- CHD9NB: (region enriched, 117.4 nTPM)
- CIMAP3: (region enhanced, 65.6 nTPM)
- CLCNKA: (group enriched, 9.3 nTPM)
- CLDN1: (region enriched, 43.7 nTPM)
- CLDN19: (region enriched, 43.0 nTPM)
- CLDN2: (region enriched, 243.0 nTPM)
- CLDN23: (region enriched, 4.6 nTPM)
- CLDN3: (region enriched, 81.3 nTPM)
- CLDN4: (region enhanced, 11.2 nTPM)
- CLEC18A: (region enhanced, 6.8 nTPM)
- CLIC6: (region enriched, 505.7 nTPM)
- CLTRN: (region enriched, 36.5 nTPM)
- CMKLR2: (region enriched, 35.6 nTPM)
- CNN2: (region enhanced, 54.0 nTPM)
- COL3A1: (group enriched, 22.8 nTPM)
- COL4A3: (region enhanced, 45.6 nTPM)
- COL4A4: (region enhanced, 31.8 nTPM)
- COL9A1: (region enriched, 91.2 nTPM)
- CP: (region enriched, 227.9 nTPM)
- CPA1: (region enhanced, 2.4 nTPM)
- CPXM2 (carboxypeptidase X, M14 family member 2): (region enriched, 171.5 nTPM)
- CRB3: (region enhanced, 14.1 nTPM)
- CRHR2: (region enhanced, 48.3 nTPM)
- CRISP2: (region enhanced, 1.5 nTPM)
- CROCC2: (group enriched, 49.6 nTPM)
- CRYBG1: (region enriched, 84.9 nTPM)
- CTAGE8: (region enriched, 3.5 nTPM)
- CTSK: (region enriched, 31.1 nTPM)
- CXCL6: (group enriched, 4.9 nTPM)
- DCDC2: (region enriched, 33.0 nTPM)
- DMRT3: (region enriched, 22.2 nTPM)
- DNAAF1: (group enriched, 18.4 nTPM)
- DNAH11: (region enhanced, 75.4 nTPM)
- DNAH5: (region enhanced, 28.0 nTPM)
- DNAI1: (region enhanced, 59.0 nTPM)
- DNAI3: (region enhanced, 49.5 nTPM)
- DNAJB13: (region enhanced, 23.9 nTPM)
- DOCK8 (dedicator of cytokinesis 8): (region enhanced, 64.7 nTPM)
- DSG2: (region enriched, 63.2 nTPM)
- DSP: (region enriched, 42.3 nTPM)
- DYNLT4: (region enhanced, 43.4 nTPM)
- ECHDC3: (region enriched, 33.6 nTPM)
- ECRG4: (region enriched, 467.0 nTPM)
- EDN2: (region enriched, 2.2 nTPM)
- EFHC2: (region enhanced, 36.5 nTPM)
- ELL3: (region enriched, 11.0 nTPM)
- EPHA1: (region enhanced, 2.6 nTPM)
- EPHA8: (region enriched, 62.6 nTPM)
- ETV3L: (group enriched, 3.6 nTPM)
- F2RL1: (region enhanced, 18.1 nTPM)
- F5: (region enriched, 306.3 nTPM)
- FABP4: (region enriched, 71.6 nTPM)
- FAM117A: (region enriched, 76.6 nTPM)
- FAM180A: (region enriched, 9.7 nTPM)
- FAM3B: (region enriched, 2.3 nTPM)
- FAM81B (family with sequence similarity 81 member B): (region enhanced, 34.5 nTPM)
- FBLN1: (region enriched, 1731.1 nTPM)
- FBP2: (region enriched, 155.8 nTPM)
- FCN3 (ficolin 3): (region enriched, 20.0 nTPM)
- FGF16: (region enhanced, 3.6 nTPM)
- FGF23: (group enriched, 69.3 nTPM)
- FHIP1A: (group enriched, 68.6 nTPM)
- FHIT: (region enriched, 194.5 nTPM)
- FMOD: (region enhanced, 17.8 nTPM)
- FOLR1: (region enriched, 993.6 nTPM)
- FRZB: (region enriched, 98.2 nTPM)
- FSCB: (group enriched, 2.5 nTPM)
- FYB2: (region enriched, 31.2 nTPM)
- FZD2 (frizzled class receptor 2): (region enriched, 21.1 nTPM)
- FZD8: (region enriched, 85.4 nTPM)
- GALNT11: (region enriched, 878.7 nTPM)
- GALNT5: (group enriched, 11.6 nTPM)
- GAS2L2: (region enhanced, 13.1 nTPM)
- GATA6: (region enriched, 5.9 nTPM)
- GDF15: (region enriched, 72.0 nTPM)
- GEN1: (region enriched, 35.9 nTPM)
- GNG5B: (region enriched, 18.0 nTPM)
- GOLGA6L9: (region enriched, 4.4 nTPM)
- GP9: (region enhanced, 1.3 nTPM)
- GPR155: (region enhanced, 194.4 nTPM)
- GPR157: (region enriched, 23.9 nTPM)
- GPX3: (group enriched, 1127.5 nTPM)
- GPX8: (region enhanced, 13.2 nTPM)
- GRB7: (group enriched, 9.6 nTPM)
- GRM8: (region enriched, 103.0 nTPM)
- GUCY2C: (region enriched, 6.8 nTPM)
- H2AC18: (group enriched, 88.7 nTPM)
- HMGCS2: (region enriched, 11.3 nTPM)
- HNF4A: (region enriched, 32.2 nTPM)
- HOATZ: (region enhanced, 68.1 nTPM)
- HOMER2: (region enhanced, 162.3 nTPM)
- HPD: (region enriched, 242.9 nTPM)
- HPGD: (region enhanced, 17.4 nTPM)
- HTR2C: (region enriched, 620.1 nTPM)
- HTRA3: (region enhanced, 9.9 nTPM)
- HVCN1: (region enriched, 319.2 nTPM)
- IGF2 (insulin like growth factor 2): (region enhanced, 618.1 nTPM)
- IGFBP2: (region enriched, 238.7 nTPM)
- IGFBP7 (insulin like growth factor binding protein 7): (region enriched, 2654.6 nTPM)
- IGKV1-16: (region enhanced, 1.3 nTPM)
- IGKV1OR2-108: (region enriched, 11.6 nTPM)
- IGLV10-54: (group enriched, 1.4 nTPM)
- IGLV8-61: (group enriched, 1.7 nTPM)
- IHO1: (region enriched, 17.6 nTPM)
- IL6: (region enhanced, 15.1 nTPM)
- ISYNA1: (region enriched, 465.5 nTPM)
- ITGA10: (region enriched, 15.9 nTPM)
- KCNA5: (region enriched, 113.8 nTPM)
- KCNE1: (region enriched, 46.6 nTPM)
- KCNJ13: (region enriched, 342.3 nTPM)
- KCNK18: (group enriched, 2.9 nTPM)
- KIF23: (region enriched, 2.9 nTPM)
- KL: (region enriched, 102.9 nTPM)
- KLHDC7A: (region enriched, 18.5 nTPM)
- KLK11: (region enriched, 96.0 nTPM)
- KLK12: (region enriched, 4.8 nTPM)
- KLK13 (kallikrein related peptidase 13): (region enhanced, 1.8 nTPM)
- KRT18: (group enriched, 72.5 nTPM)
- KRT5 (keratin 5): (region enriched, 129.6 nTPM)
- KRTAP12-1: (region enhanced, 1.5 nTPM)
- KRTAP12-2: (region enhanced, 1.0 nTPM)
- LAG3 (lymphocyte activating 3): (region enriched, 8.5 nTPM)
- LAMB1 (laminin subunit beta 1): (region enriched, 54.9 nTPM)
- LARGE2: (region enriched, 26.5 nTPM)
- LCN2: (region enriched, 4.2 nTPM)
- LEFTY2: (region enriched, 33.6 nTPM)
- LIF: (region enhanced, 10.7 nTPM)
- LIPH: (region enhanced, 16.2 nTPM)
- LMX1A: (region enriched, 43.5 nTPM)
- LOXL1 (lysyl oxidase like 1): (region enriched, 26.2 nTPM)
- LRIT1: (region enhanced, 1.5 nTPM)
- LRP5: (region enriched, 91.2 nTPM)
- LRRC18: (region enriched, 23.8 nTPM)
- LRRC52: (region enhanced, 2.7 nTPM)
- LUM: (region enriched, 8.1 nTPM)
- MAP3K15: (region enriched, 27.6 nTPM)
- MAPK15: (region enhanced, 111.8 nTPM)
- MARVELD1 (MARVEL domain containing 1): (region enhanced, 51.1 nTPM)
- MCOLN3: (group enriched, 7.4 nTPM)
- MDH1B: (region enhanced, 32.3 nTPM)
- ME2: (region enriched, 107.9 nTPM)
- MEDAG: (group enriched, 8.5 nTPM)
- MELTF: (region enhanced, 63.7 nTPM)
- MFRP: (region enriched, 759.6 nTPM)
- MGP: (region enriched, 329.6 nTPM)
- MIA2: (region enriched, 135.6 nTPM)
- MIURF: (region enhanced, 2.8 nTPM)
- MMP14: (region enriched, 126.1 nTPM)
- MOSPD1: (region enriched, 21.0 nTPM)
- MRC1: (region enhanced, 20.4 nTPM)
- MS4A8: (region enhanced, 11.6 nTPM)
- MSGN1: (region enhanced, 1.3 nTPM)
- MSX1: (region enriched, 183.4 nTPM)
- MTARC2: (region enriched, 109.4 nTPM)
- MYO7A: (region enriched, 108.5 nTPM)
- MYOF: (region enhanced, 78.3 nTPM)
- NEUROD4: (group enriched, 1.2 nTPM)
- NEUROG1: (group enriched, 1.1 nTPM)
- NID2: (region enriched, 97.5 nTPM)
- NSUN7: (region enhanced, 15.6 nTPM)
- NWD1: (region enriched, 389.1 nTPM)
- NXNL1: (region enriched, 35.3 nTPM)
- NYX: (region enriched, 1.7 nTPM)
- OCA2: (region enriched, 63.9 nTPM)
- ODAD1: (region enhanced, 61.7 nTPM)
- ODAD3: (region enhanced, 23.7 nTPM)
- ORAI1: (region enriched, 41.9 nTPM)
- OTX2: (region enriched, 230.5 nTPM)
- P2RY14: (region enhanced, 57.6 nTPM)
- PALMD: (region enriched, 85.0 nTPM)
- PDK4: (region enriched, 437.8 nTPM)
- PHACTR2 (phosphatase and actin regulator 2): (region enriched, 354.2 nTPM)
- PIP5K1B: (region enriched, 209.2 nTPM)
- PITX1: (region enriched, 9.6 nTPM)
- PKD1L2: (region enriched, 32.4 nTPM)
- PKHD1L1 (PKHD1 like 1): (region enhanced, 3.0 nTPM)
- PLA2G2A (phospholipase A2 group IIA): (region enhanced, 6.0 nTPM)
- PLA2G5: (region enhanced, 32.7 nTPM)
- PLAC9 (placenta associated 9): (region enriched, 104.4 nTPM)
- PLBD1: (region enriched, 51.0 nTPM)
- PLD5 (phospholipase D family member 5): (group enriched, 117.0 nTPM)
- PLEKHG4B: (region enhanced, 20.8 nTPM)
- PLVAP: (region enriched, 35.1 nTPM)
- PRLR: (region enriched, 1734.0 nTPM)
- PRND: (region enriched, 67.6 nTPM)
- PROS1: (region enriched, 214.4 nTPM)
- PRR15L: (region enriched, 22.2 nTPM)
- PRSS12: (region enriched, 32.4 nTPM)
- PRSS8 (serine protease 8): (group enriched, 14.8 nTPM)
- PTGER2: (region enhanced, 6.4 nTPM)
- PTK7: (region enriched, 68.9 nTPM)
- PXDN (peroxidasin): (region enhanced, 51.7 nTPM)
- RAB11FIP1: (region enriched, 85.3 nTPM)
- RAB17: (region enriched, 54.1 nTPM)
- RAB38: (region enriched, 12.8 nTPM)
- RARRES1: (region enriched, 28.4 nTPM)
- RARRES2 (retinoic acid receptor responder 2): (region enriched, 596.7 nTPM)
- RASSF6: (region enriched, 11.3 nTPM)
- RBBP8: (region enriched, 83.7 nTPM)
- RBM47: (region enriched, 91.9 nTPM)
- RBP1: (region enriched, 439.5 nTPM)
- REN: (region enhanced, 7.5 nTPM)
- RGS9BP: (region enriched, 62.1 nTPM)
- RHOD: (region enriched, 33.6 nTPM)
- RIBC2: (region enriched, 30.7 nTPM)
- RIPK4: (region enriched, 7.6 nTPM)
- RIPPLY1: (region enhanced, 1.8 nTPM)
- ROR2: (region enriched, 58.3 nTPM)
- RORC: (group enriched, 8.4 nTPM)
- RSPH4A: (region enhanced, 46.0 nTPM)
- SAA1: (group enriched, 3.7 nTPM)
- SCARA5: (region enriched, 10.4 nTPM)
- SCGB1D2: (region enhanced, 21.9 nTPM)
- SCGB3A1: (group enriched, 24.2 nTPM)
- SCNN1A: (region enriched, 243.0 nTPM)
- SELP: (region enhanced, 8.2 nTPM)
- SERPIND1 (serpin family D member 1): (region enriched, 191.0 nTPM)
- SERPINF1: (region enriched, 3985.5 nTPM)
- SERPINF2: (region enriched, 21.0 nTPM)
- SFRP1: (region enriched, 1106.8 nTPM)
- SFRP5: (region enriched, 203.7 nTPM)
- SH3D19: (region enriched, 238.2 nTPM)
- SLC13A2: (region enriched, 1.6 nTPM)
- SLC13A4: (region enriched, 1925.5 nTPM)
- SLC16A10: (region enhanced, 86.5 nTPM)
- SLC16A12: (region enriched, 194.0 nTPM)
- SLC16A6: (region enriched, 108.0 nTPM)
- SLC19A1: (region enriched, 188.5 nTPM)
- SLC22A8: (region enriched, 242.7 nTPM)
- SLC24A4: (region enhanced, 200.5 nTPM)
- SLC27A2: (region enhanced, 20.1 nTPM)
- SLC28A3: (region enriched, 47.0 nTPM)
- SLC2A10: (region enhanced, 38.6 nTPM)
- SLC2A12: (region enriched, 184.7 nTPM)
- SLC34A2: (group enriched, 15.6 nTPM)
- SLC38A11: (group enriched, 50.8 nTPM)
- SLC39A12: (region enriched, 717.0 nTPM)
- SLC47A2: (region enhanced, 79.2 nTPM)
- SLC4A10: (region enhanced, 311.0 nTPM)
- SLC4A2: (region enriched, 1044.1 nTPM)
- SLC4A5: (region enriched, 161.3 nTPM)
- SLC5A3 (solute carrier family 5 member 3): (region enriched, 208.2 nTPM)
- SLC5A5: (region enriched, 351.6 nTPM)
- SLC6A20: (region enriched, 114.2 nTPM)
- SLCO1B3: (region enriched, 34.7 nTPM)
- SLCO2A1: (region enriched, 18.3 nTPM)
- SLPI: (group enriched, 50.1 nTPM)
- SMIM44: (region enriched, 4.6 nTPM)
- SMOC2: (region enriched, 76.1 nTPM)
- SNTB1: (region enhanced, 87.1 nTPM)
- SOD3: (region enriched, 887.8 nTPM)
- SOSTDC1: (region enriched, 247.9 nTPM)
- SPAG17: (region enhanced, 56.2 nTPM)
- SPAG6: (region enhanced, 133.8 nTPM)
- SPAG8: (region enhanced, 33.4 nTPM)
- SPEF2: (region enhanced, 46.8 nTPM)
- SPINK2: (region enriched, 3.7 nTPM)
- SPMIP6: (region enhanced, 204.6 nTPM)
- SPZ1: (region enriched, 8.5 nTPM)
- ST6GALNAC2 (ST6 N-acetylgalactosaminide alpha-2,6-sialyltransferase 2): (region enriched, 69.7 nTPM)
- STEAP4: (region enriched, 39.4 nTPM)
- STIM2 (stromal interaction molecule 2): (region enriched, 181.3 nTPM)
- STING1 (stimulator of interferon response cGAMP interactor 1): (region enhanced, 21.0 nTPM)
- STRA8: (region enriched, 20.3 nTPM)
- STRIP2: (group enriched, 178.0 nTPM)
- SULF1: (region enriched, 387.3 nTPM)
- SULT1C2: (region enriched, 16.7 nTPM)
- SULT1C3: (region enhanced, 3.5 nTPM)
- SULT1E1: (region enriched, 9.5 nTPM)
- SYNE2: (region enriched, 187.6 nTPM)
- SYTL1: (group enriched, 12.5 nTPM)
- SYTL3: (region enriched, 49.9 nTPM)
- TACSTD2: (group enriched, 3.9 nTPM)
- TCF7: (region enhanced, 44.7 nTPM)
- TEKT2: (region enhanced, 23.9 nTPM)
- TENT5C: (region enriched, 57.0 nTPM)
- TEX11: (region enriched, 8.5 nTPM)
- TFCP2L1: (region enriched, 39.8 nTPM)
- TG: (group enriched, 3.1 nTPM)
- TGFBI: (group enriched, 87.4 nTPM)
- TJP3: (region enriched, 16.2 nTPM)
- TMC5: (region enriched, 13.1 nTPM)
- TMEM72: (region enriched, 112.6 nTPM)
- TNNC1: (group enriched, 15.5 nTPM)
- TRAF5: (region enriched, 55.4 nTPM)
- TREML4: (region enhanced, 3.5 nTPM)
- TREX2: (region enriched, 11.9 nTPM)
- TRMT9B (tRNA methyltransferase 9B (putative)): (group enriched, 811.8 nTPM)
- TRPM3: (region enriched, 1433.9 nTPM)
- TRPV4 (transient receptor potential cation channel subfamily V member 4): (region enriched, 107.5 nTPM)
- TTLL10: (region enhanced, 28.0 nTPM)
- TTLL9: (region enhanced, 22.3 nTPM)
- TTR: (region enriched, 302089.2 nTPM)
- TYRP1 (tyrosinase related protein 1): (region enriched, 104.2 nTPM)
- UBE2U: (region enriched, 1.4 nTPM)
- UGT2A1 (UDP glucuronosyltransferase family 2 member A1 complex locus): (region enriched, 7.6 nTPM)
- UGT2A2: (region enriched, 1.5 nTPM)
- VEPH1: (region enhanced, 24.1 nTPM)
- VWA5B1: (region enhanced, 47.4 nTPM)
- WFDC2: (region enhanced, 36.6 nTPM)
- WFIKKN2: (region enriched, 1253.0 nTPM)
- WNT9A: (region enhanced, 17.0 nTPM)
- ZBTB9: (region enhanced, 20.1 nTPM)
